GO term: second spliceosomal transesterification activity
Species: Aspergillus nidulans FGSC A4
Database: Gene Ontology annotations
Description: Catalysis of the second transesterification reaction of spliceosomal mRNA splicing. Ligation of the two exons occurs via a transesterification reaction where the free 3'-hydroxyl group of the 5' exon is the nucleophile attacking the 3' splice site. Non-expressed sequences are now detached from the exons. In cis splicing, the intron is in a lariat structure.
Identifier: GO:0000386
Parent terms: is a catalytic activity, acting on RNA
Aspect: molecular function
Evidence codes: IEA electronic annotation

Genes annotated directly (1):
- ANIA_04721 (putative RNA helicase-like splicing factor (HRH1)): contributes to, IEA
